metallopeptidase activity (GO:0008237)
Homo sapiens, miEAA, GO Annotations indirect mature

microRNAs (446):
hsa-miR-4797-5p, hsa-miR-4793-5p, hsa-miR-124-3p, hsa-miR-26b-5p, hsa-miR-574-5p, hsa-miR-2276-3p, hsa-miR-5689, hsa-miR-615-3p, hsa-miR-520d-3p, hsa-miR-6741-3p, hsa-miR-548s, hsa-miR-183-3p, hsa-miR-3689c, hsa-miR-4644, hsa-miR-1224-3p, hsa-miR-6849-3p, hsa-miR-579-3p, hsa-miR-1224-5p, hsa-miR-363-3p, hsa-miR-30d-5p, hsa-miR-3622a-5p, hsa-miR-5580-5p, hsa-miR-3157-5p, hsa-miR-3124-3p, hsa-miR-126-3p,
hsa-miR-590-3p, hsa-miR-302b-5p, hsa-miR-32-5p, hsa-miR-548aj-3p, hsa-miR-3914, hsa-miR-208a-5p, hsa-miR-5697, hsa-miR-5195-3p, hsa-miR-887-5p, hsa-miR-543, hsa-miR-8082, hsa-miR-7162-5p, hsa-miR-4266, hsa-miR-1197, hsa-miR-3616-5p, hsa-miR-4430, hsa-miR-6131, hsa-miR-6760-5p, hsa-miR-512-3p, hsa-miR-383-3p, hsa-miR-29a-3p, hsa-miR-548x-5p, hsa-miR-548z, hsa-miR-335-5p, hsa-miR-664b-3p,
hsa-miR-6127, hsa-miR-211-5p, hsa-miR-452-5p, hsa-miR-4775, hsa-miR-8055, hsa-miR-484, hsa-miR-33a-5p, hsa-miR-6877-3p, hsa-miR-302d-5p, hsa-miR-6864-3p, hsa-miR-30a-5p, hsa-miR-140-3p, hsa-miR-6779-5p, hsa-miR-127-5p, hsa-miR-219a-1-3p, hsa-miR-4505, hsa-miR-196a-3p, hsa-miR-6749-3p, hsa-miR-548az-5p, hsa-miR-1305, hsa-miR-6724-5p, hsa-miR-4804-3p, hsa-miR-6722-5p, hsa-miR-10b-5p, hsa-miR-520b-3p,
hsa-miR-548j-3p, hsa-miR-3122, hsa-miR-3689e, hsa-miR-4729, hsa-miR-6511b-3p, hsa-miR-7-2-3p, hsa-miR-145-5p, hsa-miR-4715-3p, hsa-miR-338-3p, hsa-miR-181a-5p, hsa-miR-302c-3p, hsa-miR-302b-3p, hsa-miR-130a-5p, hsa-miR-4633-5p, hsa-miR-92a-3p, hsa-miR-612, hsa-miR-1180-3p, hsa-miR-636, hsa-miR-520g-3p, hsa-miR-3064-5p, hsa-miR-133a-5p, hsa-miR-877-5p, hsa-miR-520c-3p, hsa-miR-3652, hsa-miR-5705,
hsa-miR-362-3p, hsa-miR-4514, hsa-miR-4799-5p, hsa-miR-3924, hsa-miR-3149, hsa-miR-4465, hsa-miR-138-5p, hsa-miR-1289, hsa-miR-193b-3p, hsa-miR-6773-5p, hsa-miR-4708-5p, hsa-miR-155-3p, hsa-miR-4691-3p, hsa-miR-6129, hsa-miR-5196-3p, hsa-miR-649, hsa-miR-92b-3p, hsa-miR-33b-5p, hsa-miR-4742-5p, hsa-miR-4510, hsa-miR-8485, hsa-miR-4328, hsa-miR-373-3p, hsa-miR-1252-3p, hsa-miR-1299,
hsa-miR-4782-5p, hsa-miR-5007-3p, hsa-miR-153-5p, hsa-miR-214-3p, hsa-miR-548bb-3p, hsa-miR-548h-3p, hsa-miR-190b-5p, hsa-miR-544a, hsa-miR-4789-3p, hsa-miR-4262, hsa-miR-3646, hsa-miR-1185-5p, hsa-miR-335-3p, hsa-miR-5193, hsa-miR-221-3p, hsa-miR-548ae-3p, hsa-miR-520e-3p, hsa-miR-5571-5p, hsa-miR-1253, hsa-miR-448, hsa-miR-5787, hsa-miR-1264, hsa-miR-4469, hsa-miR-6126, hsa-miR-17-5p,
hsa-miR-6133, hsa-miR-320a-3p, hsa-miR-548t-5p, hsa-miR-106b-3p, hsa-miR-30b-3p, hsa-miR-6888-5p, hsa-miR-5011-5p, hsa-miR-3150b-3p, hsa-miR-181b-5p, hsa-miR-29b-2-5p, hsa-miR-4269, hsa-miR-661, hsa-miR-6088, hsa-miR-143-3p, hsa-miR-6819-3p, hsa-miR-6731-5p, hsa-miR-379-5p, hsa-miR-6878-5p, hsa-miR-223-5p, hsa-miR-4534, hsa-miR-361-5p, hsa-miR-3913-3p, hsa-miR-3065-5p, hsa-miR-6128, hsa-miR-372-3p,
hsa-miR-6715b-5p, hsa-miR-4524a-3p, hsa-miR-122-5p, hsa-miR-6513-5p, hsa-miR-30e-3p, hsa-miR-4666a-5p, hsa-miR-302d-3p, hsa-miR-4692, hsa-miR-515-5p, hsa-miR-125b-5p, hsa-miR-23b-3p, hsa-miR-573, hsa-miR-6124, hsa-miR-1237-3p, hsa-miR-3664-5p, hsa-miR-4312, hsa-let-7b-5p, hsa-miR-4717-3p, hsa-miR-6504-5p, hsa-miR-6511b-5p, hsa-miR-603, hsa-miR-4650-3p, hsa-miR-1323, hsa-miR-3941, hsa-miR-384,
hsa-miR-3689b-5p, hsa-miR-3121-5p, hsa-miR-3187-5p, hsa-miR-27a-3p, hsa-miR-4306, hsa-miR-1272, hsa-miR-548ah-5p, hsa-miR-548g-5p, hsa-miR-660-3p, hsa-miR-155-5p, hsa-miR-548x-3p, hsa-miR-875-5p, hsa-miR-4294, hsa-miR-571, hsa-miR-516a-3p, hsa-miR-6882-3p, hsa-miR-9-5p, hsa-miR-4302, hsa-miR-767-5p, hsa-miR-194-5p, hsa-miR-1538, hsa-miR-30b-5p, hsa-miR-23a-3p, hsa-miR-548ac, hsa-miR-629-5p,
hsa-miR-4789-5p, hsa-miR-491-3p, hsa-miR-7843-3p, hsa-miR-5696, hsa-miR-5692a, hsa-miR-4652-3p, hsa-miR-485-3p, hsa-miR-3681-3p, hsa-miR-130b-3p, hsa-miR-148a-3p, hsa-miR-152-3p, hsa-miR-451b, hsa-miR-200c-3p, hsa-miR-1306-5p, hsa-miR-519e-5p, hsa-miR-6811-5p, hsa-miR-18a-5p, hsa-miR-329-3p, hsa-miR-8080, hsa-miR-4784, hsa-miR-449a, hsa-miR-6867-5p, hsa-miR-1-3p, hsa-miR-548aq-3p, hsa-miR-4635,
hsa-miR-4689, hsa-miR-6854-3p, hsa-miR-502-3p, hsa-miR-5582-3p, hsa-miR-8085, hsa-miR-3609, hsa-miR-6792-3p, hsa-miR-15b-5p, hsa-miR-6832-3p, hsa-miR-4490, hsa-miR-744-5p, hsa-miR-218-5p, hsa-miR-516b-3p, hsa-miR-34a-5p, hsa-miR-93-5p, hsa-miR-181d-5p, hsa-miR-181c-5p, hsa-miR-6858-5p, hsa-miR-3689a-5p, hsa-miR-1255b-2-3p, hsa-miR-3184-3p, hsa-miR-4720-3p, hsa-miR-7-5p, hsa-miR-1285-3p, hsa-miR-2115-5p,
hsa-miR-30c-1-3p, hsa-miR-491-5p, hsa-miR-1228-3p, hsa-miR-135b-5p, hsa-miR-103a-3p, hsa-miR-524-5p, hsa-miR-29b-3p, hsa-miR-30e-5p, hsa-miR-6783-5p, hsa-miR-30c-2-3p, hsa-miR-132-3p, hsa-miR-4774-5p, hsa-miR-495-3p, hsa-miR-302a-3p, hsa-miR-7705, hsa-miR-302a-5p, hsa-miR-892b, hsa-miR-3198, hsa-miR-1227-3p, hsa-miR-4284, hsa-miR-3691-3p, hsa-miR-490-3p, hsa-miR-296-5p, hsa-miR-1304-5p, hsa-miR-6873-5p,
hsa-miR-3672, hsa-miR-5706, hsa-miR-21-5p, hsa-miR-23c, hsa-miR-125a-5p, hsa-miR-1250-3p, hsa-miR-7977, hsa-miR-548ah-3p, hsa-miR-539-3p, hsa-miR-4522, hsa-miR-6511a-3p, hsa-miR-3689f, hsa-miR-377-3p, hsa-miR-29c-3p, hsa-miR-4495, hsa-miR-128-3p, hsa-miR-106b-5p, hsa-miR-519d-5p, hsa-miR-3144-3p, hsa-miR-24-3p, hsa-miR-149-5p, hsa-miR-6770-5p, hsa-miR-548o-3p, hsa-miR-511-5p, hsa-miR-6844,
hsa-miR-7-1-3p, hsa-miR-4475, hsa-miR-4770, hsa-miR-3685, hsa-miR-877-3p, hsa-miR-548am-3p, hsa-miR-1468-3p, hsa-miR-1179, hsa-miR-190a-3p, hsa-miR-216a-3p, hsa-miR-3529-5p, hsa-miR-141-3p, hsa-miR-539-5p, hsa-miR-190a-5p, hsa-miR-3689a-3p, hsa-miR-181c-3p, hsa-miR-203a-5p, hsa-miR-9-3p, hsa-miR-942-3p, hsa-miR-3913-5p, hsa-miR-4694-5p, hsa-miR-548aj-5p, hsa-miR-3915, hsa-miR-6882-5p, hsa-miR-4697-3p,
hsa-miR-520a-3p, hsa-miR-3120-5p, hsa-miR-4423-3p, hsa-miR-1303, hsa-miR-6788-5p, hsa-miR-5695, hsa-miR-30c-5p, hsa-miR-3926, hsa-miR-6794-3p, hsa-miR-6868-3p, hsa-miR-6758-5p, hsa-miR-5189-5p, hsa-miR-708-5p, hsa-miR-208b-5p, hsa-miR-939-3p, hsa-miR-6780a-5p, hsa-miR-670-3p, hsa-miR-5092, hsa-miR-4735-5p, hsa-miR-451a, hsa-miR-27b-3p, hsa-miR-4451, hsa-miR-140-5p, hsa-miR-148b-3p, hsa-miR-3148,
hsa-miR-873-3p, hsa-miR-6731-3p, hsa-miR-586, hsa-miR-875-3p, hsa-miR-4745-3p, hsa-miR-4493, hsa-miR-7114-3p, hsa-miR-8081, hsa-miR-1238-3p, hsa-miR-520h, hsa-miR-516b-5p, hsa-miR-6830-3p, hsa-miR-200b-3p, hsa-miR-3613-3p, hsa-miR-4520-5p, hsa-miR-511-3p, hsa-miR-1180-5p, hsa-miR-6890-3p, hsa-miR-30d-3p, hsa-let-7e-5p, hsa-miR-5688, hsa-miR-605-3p, hsa-miR-16-5p, hsa-miR-633, hsa-miR-302e,
hsa-miR-1283, hsa-miR-3605-5p, hsa-miR-6130, hsa-miR-5680, hsa-miR-548d-3p, hsa-miR-1307-3p, hsa-miR-27b-5p, hsa-miR-6856-5p, hsa-miR-4743-3p, hsa-miR-596, hsa-miR-297, hsa-miR-6860, hsa-miR-4691-5p, hsa-miR-655-3p, hsa-miR-4704-3p, hsa-miR-1277-5p, hsa-miR-4309, hsa-miR-129-5p, hsa-miR-5582-5p, hsa-miR-6842-3p, hsa-miR-4638-5p, hsa-miR-567, hsa-miR-1247-3p, hsa-miR-185-5p, hsa-miR-519d-3p,
hsa-miR-98-5p, hsa-miR-4639-3p, hsa-miR-204-5p, hsa-miR-450a-1-3p, hsa-miR-93-3p, hsa-miR-1304-3p, hsa-miR-133b, hsa-miR-6514-5p, hsa-miR-18a-3p, hsa-miR-3689b-3p, hsa-miR-3679-5p, hsa-miR-6888-3p, hsa-miR-26a-5p, hsa-miR-581, hsa-miR-489-3p, hsa-miR-548aw, hsa-miR-548f-5p, hsa-miR-126-5p, hsa-miR-651-5p, hsa-miR-1297, hsa-miR-1273h-5p
